Sudden Cardiac Failure, Infantile
Rattus norvegicus, Rat Genome Database disease ontology annotations

Identifier: DOID:9003269
Synonyms: SCFI
Parent terms: is a Sudden Cardiac Death
Evidence codes: ISO sequence orthology

Genes annotated directly (1):
- Ppa2 (inorganic pyrophosphatase 2): ISO from OMIM; ISO from ClinVar PMID:25741868
